Organism: Homo sapiens
Source: Probes & Drugs

Targets (4):
- HTT (huntingtin): biochemical pActivity 4.45
- LMNA (lamin A/C): biochemical pActivity 5.4
- MAPT (microtubule associated protein tau): biochemical pActivity 4.7
- SKA: biochemical pActivity 5.19

Compound: ML126
